# X-linked lissencephaly 2

Organism: Xenopus tropicalis
Source: Alliance of Genome Resources disease annotations
Evidence codes: IEA electronic annotation

A lissencephaly characterized by structural brain anomalies, early-onset intractable seizures, severe psychomotor retardation, and ambiguous genitalia that has material basis in mutation in ARX on chromosome Xp21.3.

Associated genes (1):
- arx (aristaless related homeobox): implicated via orthology, IEA based on ARX (Hsa)

Identifier: DOID:0112238
Synonyms: hydranencephaly and abnormal genitalia; hydranencephaly with abnormal genitalia; LISX2; XLAG; XLAG (X-linked lissencephaly with abnormal genitalia) syndrome; X-linked lissencephaly-corpus callosum agenesis-genital anomalies syndrome
Parent terms: is a lissencephaly; is a X-linked monogenic disease; is a Urogenital Abnormalities
